Gene set: Phosphatidylserine
Organism: Homo sapiens
Source: Harmonizome dataset DrugBank Drug Targets
Set type: drug
Association: protein-drug associations by manual literature curation
Measurement: association by literature curation
Link: http://www.drugbank.ca/drugs/DB00144

Genes (10):
- ATP8A1 (ATPase phospholipid transporting 8A1)
- DGKD (diacylglycerol kinase delta)
- DGKG (diacylglycerol kinase gamma)
- PISD (phosphatidylserine decarboxylase)
- PRKCA (protein kinase C alpha)
- PTDSS1 (phosphatidylserine synthase 1)
- PTDSS2 (phosphatidylserine synthase 2)
- SCARB1 (scavenger receptor class B member 1)
- SMPD3 (sphingomyelin phosphodiesterase 3)
- SMPD4 (sphingomyelin phosphodiesterase 4)
